YY1 (part 1 of 2)
Homo sapiens, Harmonizome dataset JASPAR Predicted Transcription Factor Targets

YY1 transcription factor. YY1 is a ubiquitously distributed transcription factor belonging to the GLI-Kruppel class of zinc finger proteins. The protein is involved in repressing and activating a diverse number of promoters. YY1 may direct histone deacetylases and histone acetyltransferases to a promoter in order to activate or repress the promoter, thus implicating histone modification in the function of YY1. [provided by RefSeq, Jul 2008] (NCBI Entrez Gene Database, 7528)

Link: http://www.ncbi.nlm.nih.gov/gene/7528
Set type: transcription factor
Association: target gene-transcription factor associations predicted using known transcription factor binding site motifs
Measurement: association by computational motif search

Genes (5912):
A2M, AAA1, AACS, AACSP1, AAR2, AARS2, AASDH, AATF, ABCA10, ABCA12, ABCA17P, ABCA7, ABCA8, ABCA9, ABCB5, ABCC11, ABCC13, ABCC5, ABCC9, ABCD2, ABCG1, ABCG4, ABHD14A, ABHD14A-ACY1, ABHD2,
ABHD3, ABHD5, ABI1, ABI2, ABI3, ABI3BP, ABITRAM, ABL2, ABLIM1, ABO, ABR, ABTB2, ACAD10, ACAD9, ACADL, ACAT1, ACBD3, ACBD5, ACD, ACE, ACO1, ACO2, ACOT12, ACOT7, ACR,
ACRBP, ACSBG2, ACTA2, ACTBL2, ACTG1, ACTL10, ACTL7B, ACTL8, ACTMAP, ACTN1, ACTR1B, ACTR3B, ACTR3BP2, ACTR6, ACTRT1, ACTRT3, ACVR1C, ADAD1, ADAD2, ADAM10, ADAM18, ADAM1A, ADAM2, ADAM21, ADAM29,
ADAM30, ADAM3A, ADAM7, ADAMTS14, ADAMTS2, ADAMTS4, ADAMTS6, ADAMTSL1, ADAMTSL2, ADAMTSL4, ADAP1, ADAR, ADARB2, ADCK2, ADCK5, ADCY7, ADD1, ADD2, ADD3, ADGRD2, ADGRE2, ADGRE3, ADGRE4P, ADGRF1, ADGRF3,
ADGRF4, ADGRF5, ADGRG1, ADGRG4, ADGRG5, ADH1C, ADH4, ADH6, ADIPOR1, ADK, ADM5, ADNP2, ADORA2A, ADPGK, ADPRH, ADRA2C, ADRB3, ADSS1, AEBP2, AFAP1-AS1, AFAP1L1, AFF2, AFG1L, AFG2B, AFP,
AGAP1, AGAP11, AGAP5, AGFG2, AGK, AGL, AGMAT, AGO2, AGO4, AGPAT3, AGR2, AGRP, AGTPBP1, AGTR1, AGTR2, AHCYL1, AHCYL2, AIM2, AIMP1, AIMP2, AIRE, AJM1, AK2, AK5, AK8,
AKAP10, AKAP12, AKAP13, AKAP17A, AKAP19, AKAP6, AKAP7, AKAP8, AKAP8L, AKIRIN2, AKNA, AKR1B10, AKR1C1, AKR1C2, AKR1C3, AKR1C8, AKTIP, ALAD, ALAS2, ALB, ALDH16A1, ALDH1A1, ALDH1A2, ALDH3A2, ALDH4A1,
ALDH6A1, ALDH9A1, ALG10, ALG10B, ALG6, ALKBH3, ALLC, ALMS1P1, ALOXE3, ALPG, ALPK2, ALS2CL, ALX3, AMACR, AMELY, AMER3, AMH, AMN, AMN1, AMOT, AMOTL2, AMPD1, AMPD2, AMPH, AMTN,
ANAPC1, ANAPC16, ANAPC7, ANGPTL2, ANGPTL5, ANGPTL6, ANGPTL7, ANK2, ANK3, ANKEF1, ANKFN1, ANKH, ANKHD1, ANKHD1-EIF4EBP3, ANKK1, ANKMY1, ANKRA2, ANKRD1, ANKRD13C, ANKRD13D, ANKRD22, ANKRD26P1, ANKRD28, ANKRD30BL, ANKRD30BP2,
ANKRD49, ANKRD9, ANKS1B, ANKS3, ANKS4B, ANKZF1, ANO1, ANO3, ANO4, ANO5, ANO6, ANXA1, ANXA10, ANXA11, ANXA13, ANXA2P1, ANXA3, ANXA4, AP1AR, AP1M2, AP2B1, AP2M1, AP3B1, AP3B2, AP3D1,
AP3S2, AP4B1, AP5M1, APBB1, APBB1IP, APBB3, APC, APC2, APCDD1, APCDD1L, APCS, APLF, APLP1, APOA1, APOBEC1, APOBEC3G, APOBEC4, APOBR, APOC2, APOD, APOL2, APOO, APOOL, APP, APPL1,
APTX, AQP12A, AQP4, AQP8, ARAF, ARAP2, ARAP3, ARCN1, ARFRP1, ARG1, ARG2, ARGFX, ARHGAP23, ARHGAP24, ARHGAP28, ARHGAP32, ARHGAP42, ARHGAP44, ARHGAP9, ARHGDIB, ARHGEF10L, ARHGEF11, ARHGEF15, ARHGEF18, ARHGEF38,
ARHGEF39, ARHGEF6, ARHGEF9, ARID3A, ARID5B, ARL1, ARL17A, ARL4D, ARL6, ARL6IP4, ARLN, ARMCX5, ARMCX5-GPRASP2, ARMH4, ARMS2, ARPC3, ARPC4, ARPC4-TTLL3, ARPC5, ARPP19, ARPP21, ARRDC1-AS1, ARRDC2, ARSD, ARSG,
ART3, ASAH1, ASAH2B, ASB1, ASB10, ASB11, ASB14, ASB15, ASB16, ASB18, ASB4, ASB5, ASB7, ASB9, ASCC3, ASIP, ASL, ASMT, ASMTL, ASPA, ASPH, ASPHD1, ASS1, ASTE1, ASXL3,
ATAD2, ATAD3B, ATAT1, ATF7, ATG13, ATG2A, ATG2B, ATG5, ATG9A, ATL1, ATM, ATMIN, ATN1, ATOH7, ATOSB, ATP11C, ATP13A3, ATP1A1, ATP1B4, ATP23, ATP2B1, ATP2C1, ATP4A, ATP5F1D, ATP5MC1,
ATP5ME, ATP5MG, ATP5PF, ATP6AP1, ATP6AP1L, ATP6V0A4, ATP6V0B, ATP6V0C, ATP6V1G2-DDX39B, ATP6V1H, ATP7A, ATP8B4, ATP9A, ATP9B, ATPSCKMT, ATRX, ATXN7, ATXN7L1, ATXN7L3B, AUH, AUNIP, AURKA, AURKC, AVL9, AVPR1B,
AWAT1, AXIN1, AZGP1P1, AZI2, AZIN1, AZIN2, B3GALT1, B3GALT2, B3GALT5, B3GAT3, B3GLCT, B3GNT6, B3GNT8, B4GALT1, B4GALT5, BAALC, BAAT, BABAM2, BACE2, BACH2, BAG5, BAIAP2L1, BAIAP3, BANF2, BANK1,
BARHL1, BARHL2, BARX1, BATF3, BAZ1B, BBOF1, BBS10, BBS12, BBS7, BCAS1, BCAS2, BCAS3, BCAS4, BCAT1, BCCIP, BCHE, BCKDHA, BCKDHB, BCL11A, BCL2, BCL2A1, BCL2L13, BCL2L14, BCL2L15, BCL6B,
BCL9, BCORL1, BCYRN1, BDH1, BDH2, BDNF, BEND3, BEND4, BEST1, BEX1, BEX2, BEX4, BEX5, BGLAP, BHMT, BHMT2, BICD1, BICD2, BID, BIRC2, BIRC3, BIRC8, BIVM-ERCC5, BLCAP, BLM,
BLOC1S1, BLOC1S2, BLOC1S3, BLOC1S5, BLOC1S5-TXNDC5, BMAL2, BMERB1, BMF, BMP5, BMP8B, BMPR1B, BMPR2, BOK, BOLA1, BOLA2, BOLA2B, BPHL, BPIFC, BRAF, BRCA1, BRD2, BRD7, BRD8, BRF1, BRMS1,
BRMS1L, BRSK1, BSCL2, BSN, BSND, BTAF1, BTBD3, BTBD6, BTBD8, BTBD9, BTN1A1, BTN2A3P, BTN3A3, BTRC, BUB3, BZW1, C10orf62, C10orf67, C10orf90, C10orf95, C11orf24, C11orf58, C11orf65, C11orf86, C11orf87,
C11orf96, C12orf43, C12orf56, C12orf60, C14orf39, C15orf40, C15orf61, C16orf46, C16orf86, C16orf89, C17orf67, C17orf75, C19orf12, C19orf18, C19orf25, C19orf48P, C1D, C1GALT1, C1orf105, C1orf146, C1orf162, C1orf35, C1orf54, C1orf74, C1QBP,
C1QL4, C1QTNF4, C1QTNF5, C1QTNF7, C2, C20orf141, C20orf144, C20orf202, C22orf31, C22orf42, C2CD2, C2CD4A, C2orf42, C2orf69, C2orf78, C3AR1, C3orf22, C3orf38, C3P1, C4A, C4B, C4orf33, C5, C5orf24, C5orf47,
C6orf58, C8A, C8orf34, C8orf74, C9orf57, C9orf72, CA10, CA13, CA5B, CA5BP1, CA7, CA9, CAB39, CABCOCO1, CABLES1, CABP1, CABP5, CABP7, CABS1, CABYR, CACNA1H, CACNB1, CACNB2, CACNG3, CACUL1,
CACYBP, CADM2, CALCOCO1, CALCOCO2, CALCR, CALD1, CALHM3, CALHM5, CALM1, CALM2, CALML4, CALR3, CAMK1D, CAMK1G, CAMK2N1, CAMK2N2, CAMK4, CAMSAP1, CAND1, CAPN1, CAPN12, CAPN13, CAPN15, CAPN7, CAPNS2,
CAPS, CAPS2, CARD14, CARD17P, CARD18, CARD6, CARD8, CARD9, CARMIL2, CARNMT1, CASP1, CASP10, CASP12, CASP4, CASP7, CASP8, CASR, CASS4, CAST, CATSPER1, CATSPER2, CATSPER2P1, CATSPER3, CATSPERB, CATSPERQ,
CAV1, CAV3, CAVIN2, CAVIN3, CAVIN4, CBARP, CBFA2T3, CBLB, CBLIF, CBX1, CBX5, CBY2, CC2D1B, CC2D2B, CCDC102A, CCDC107, CCDC124, CCDC13, CCDC134, CCDC142, CCDC144A, CCDC144BP, CCDC144NL, CCDC152, CCDC158,
CCDC160, CCDC169, CCDC169-SOHLH2, CCDC172, CCDC185, CCDC191, CCDC198, CCDC28A, CCDC28B, CCDC33, CCDC39, CCDC40, CCDC47, CCDC54, CCDC66, CCDC7, CCDC74A, CCDC74B, CCDC80, CCDC81, CCDC82, CCDC83, CCDC85A, CCDC85B, CCDC85C,
CCDC87, CCDC88B, CCDC91, CCDC92, CCDC97, CCER1, CCIN, CCL14, CCL17, CCL23, CCL24, CCL25, CCL27, CCL3, CCL4, CCL4L1, CCL4L2, CCN2, CCNA2, CCNB1IP1, CCNB3, CCNC, CCND3, CCNE1, CCNH,
CCNI, CCNJ, CCNL1, CCNQP1, CCNT1, CCR7, CCSER1, CCT2, CCT3, CCT6A2P, CCT7, CCT8, CD163, CD163L1, CD164, CD19, CD2, CD2AP, CD2BP2, CD300E, CD300LF, CD300LG, CD302, CD36, CD3D,
CD3E, CD4, CD40, CD53, CD69, CD82, CD86, CD96, CDADC1, CDC14B, CDC16, CDC20, CDC20B, CDC25A, CDC26, CDC37, CDC37L1, CDC42EP2, CDC50CP, CDC5L, CDCA3, CDCA5, CDCA7L, CDCP2, CDH10,
CDH12, CDH13, CDH16, CDH19, CDH20, CDH23, CDH26, CDH5, CDH9, CDHR2, CDIN1, CDIP1, CDK1, CDK10, CDK11A, CDK11B, CDK13, CDK14, CDK2, CDK20, CDK5R1, CDK6, CDK7, CDK8, CDKL5,
CDKN2C, CDKN2D, CDO1, CDR1, CDRT7, CDS1, CDV3, CDX1, CDX4, CEACAM16, CEACAM21, CEACAM4, CEBPD, CEBPZ, CEL, CELA1, CELA2A, CELA3B, CELF1, CELF2, CELF4, CELF6, CELP, CEMIP, CENPE,
CENPK, CENPM, CENPO, CENPU, CENPW, CEP112, CEP135, CEP15, CEP164, CEP192, CEP290, CEP350, CEP44, CEP57, CEP63, CER1, CERS3, CERS4, CES3, CES5AP1, CETN1, CETN3, CFAP100, CFAP161, CFAP184,
CFAP276, CFAP36, CFAP418, CFAP44, CFAP47, CFAP57, CFAP92, CFAP97, CFB, CFHR3, CFHR4, CFL1P1, CFTR, CGB1, CGB2, CGB3, CGB5, CGB8, CGNL1, CHCHD2, CHCHD7, CHD2, CHD4, CHD5, CHD8,
CHEK2, CHFR, CHI3L1, CHI3L2, CHIC1, CHKA, CHM, CHML, CHMP1B, CHMP2A, CHMP3, CHODL, CHPF, CHPT1, CHRM2, CHRM5, CHRNA7, CHRNA9, CHST1, CHST13, CHST3, CHST4, CHST8, CHST9, CHURC1,
CHURC1-FNTB, CIAO1, CIB1, CIBAR1P2, CIDEA, CIDEC, CIDECP1, CILP, CIMAP2, CIMIP5, CIMIP6, CIP2A, CISD3, CITED1, CITED4, CKS2, CLCA1, CLCA2, CLCA4, CLCN3, CLCN5, CLCN7, CLDN10, CLDN15, CLDN16,
CLDN17, CLDN19, CLDN24, CLDN6, CLDN7, CLDN8, CLEC12A, CLEC14A, CLEC18A, CLEC18C, CLEC1A, CLEC1B, CLEC2B, CLEC3A, CLEC3B, CLEC4A, CLEC4C, CLEC4F, CLEC5A, CLEC7A, CLECL1, CLHC1, CLIC5, CLINT1, CLK2P1,
CLK4, CLLU1, CLMN, CLN3, CLN5, CLPP, CLPS, CLPSL1, CLPTM1, CLPTM1L, CLRN1, CLRN2, CLRN3, CLSTN2, CLTB, CLU, CLVS1, CMAHP, CMC2, CMIP, CMKLR2, CMTM3, CMTR2, CMYA5, CNDP1,
CNDP2, CNEP1R1, CNGA1, CNGA2, CNGB3, CNIH1, CNIH3, CNIH4, CNN1, CNN3, CNNM1, CNOT2, CNOT3, CNOT4, CNOT6, CNOT7, CNR1, CNRIP1, CNTF, CNTN1, CNTN3, CNTN6, CNTNAP3, CNTNAP3B, CNTNAP4,
COA1, COA6, COA7, COA8, COG3, COG6, COG8, COL14A1, COL17A1, COL18A1, COL19A1, COL21A1, COL23A1, COL24A1, COL28A1, COL3A1, COL4A3, COL4A4, COL5A1, COL5A2, COL6A5, COL6A6, COLGALT1, COMMD1, COMMD8,
COMMD9, COPA, COPE, COPS2, COPS3, COPS7A, COPZ1, COQ10A, COQ5, COQ7, CORO1A, CORO2A, CORO2B, CORO6, CORO7, CORO7-PAM16, COX14, COX17, COX7A1, COX7A2, COX7B, COXFA4L3, CP, CPA3, CPA4,
CPAMD8, CPAP, CPB1, CPB2, CPD, CPLANE1, CPLANE2, CPN1, CPNE3, CPNE8, CPS1, CPSF7, CPT1B, CPVL, CPXM2, CR2, CRABP2, CRACR2A, CRADD, CRCP, CREB3L2, CREB5, CREBZF, CREM, CRH,
CRIP1, CRIP3, CRIPTO, CRISP2, CRISP3, CRKL, CRTAP, CRTC2, CRY1, CRY2, CRYBA2, CRYBB2, CRYGC, CRYGS, CSAG1, CSF2, CSF2RB, CSH1, CSMD3, CSN1S1, CSN1S2BP, CSN2, CSN3, CSNK1G2, CSNK2A1,
CSNK2B, CSPG4, CSPG4P1Y, CSPP1, CSRNP3, CSRP3, CSTA, CSTF1, CSTF2T, CSTF3, CSTL1, CT83, CTAG1A, CTAG1B, CTAGE11P, CTAGE15, CTAGE4, CTAGE6, CTBP1, CTC1, CTDNEP1, CTDP1, CTNNA3, CTNNAL1, CTNNBIP1,
CTNNBL1, CTPS2, CTRB1, CTSF, CTSL, CTSL3P, CTSS, CTSZ, CTU1, CTXN3, CUL2, CUL4B, CUX1, CUX2, CWC15, CWH43, CXADRP3, CXCL10, CXCL11, CXCL16, CXCL3, CXCL5, CXCL8, CXCL9, CXCR3,
CXorf49, CXorf49B, CXorf51A, CXorf58, CXorf66, CXXC1, CYB561A3, CYB5B, CYB5D2, CYBB, CYC1, CYCS, CYFIP1, CYFIP2, CYLC1, CYLC2, CYLD, CYP11A1, CYP1A1, CYP1A2, CYP21A2, CYP26C1, CYP2A13, CYP2A6, CYP2A7,
CYP2C18, CYP2C8, CYP2C9, CYP2D6, CYP2F1, CYP3A7, CYP4F11, CYP4F12, CYP4F22, CYP4F30P, CYP4V2, CYP4X1, CYP4Z2P, CYP7A1, CYSLTR2, CYSTM1, CYTH3, CYTH4, CYTIP, CYYR1, CZIB, DAAM1, DAB1, DAB2, DACH2,
DAGLA, DAP, DAPL1, DARS1, DAXX, DAZ1, DAZ3, DAZ4, DAZL, DBF4B, DBI, DBIL5P2, DBP, DBT, DCAF1, DCAF11, DCAF12, DCAF15, DCAF17, DCAF4L2, DCAF5, DCAF8L1, DCAF8L2, DCC, DCDC1,
DCDC2, DCDC2B, DCLK1, DCLK2, DCN, DCP1A, DCP1B, DCST2, DCTN1, DCX, DDB1, DDHD1, DDHD2, DDI2, DDN, DDRGK1, DDX10, DDX18, DDX19A, DDX27, DDX28, DDX39B, DDX4, DDX42, DDX51,
DDX54, DDX59, DDX6, DEDD, DEF6, DEFA6, DEFB106A, DEFB106B, DEFB107A, DEFB107B, DEFB118, DEFB119, DEFB122, DEFB123, DEFB127, DEFB132, DEFB133, DENND1C, DENND2B, DENND6A, DENND6B, DEPDC1, DEPDC4, DEPDC5, DEPTOR,
DGCR11, DGCR8, DGKB, DGKH, DHRS1, DHRS12, DHRS7, DHRS7C, DHRS9, DHX29, DHX32, DHX33, DHX36, DIABLO, DIAPH2, DIAPH3, DICER1, DIO2, DIRAS1, DIRAS2, DIRC1, DISC2, DISP1, DISP2, DISP3,
DKK3, DKKL1, DLC1, DLG2, DLG3, DLG4, DLGAP1, DLGAP3, DLGAP5, DLK1, DLX2, DLX4, DLX5, DMAC2, DMBT1, DMBX1, DMD, DMKN, DMP1, DMPK, DMRT2, DMRT3, DMRTA1, DMRTB1, DMRTC2,
DMTF1, DMTN, DMXL2, DNA2, DNAAF1, DNAAF4, DNAAF6, DNAH1, DNAH11, DNAH14, DNAH2, DNAH3, DNAH9, DNAI3, DNAJA2, DNAJA3, DNAJA4, DNAJB11, DNAJB14, DNAJB3P, DNAJB4, DNAJB5, DNAJB7, DNAJB8, DNAJC14,
DNAJC25, DNAJC25-GNG10, DNAJC3, DNAJC5B, DNASE1, DNASE1L1, DNASE1L2, DNMBP, DNMT3A, DNMT3L, DOCK8-AS1, DOK1, DPEP1, DPH6, DPP10, DPP8, DPPA2, DPPA3, DPRX, DPT, DPY19L1P1, DPY19L2P2, DRC10, DRC11, DRD1,
DRD2, DSC1, DSC2, DSCR4, DSG1, DSG3, DST, DSTYK, DTD2, DTHD1, DTL, DTNA, DTNBP1, DTWD1, DTX2, DTYMK, DUOX2, DUS2, DUS3L, DUSP1, DUSP10, DUSP11, DUSP14, DUSP15, DUSP19,
DUSP21, DUSP26, DUSP8, DUT, DUXA, DVL1, DYDC2, DYNAP, DYNC1I1, DYNC2H1, DYNC2I2, DYNLRB1, DYNLRB2, DYNLT3, DYRK1A, DYSF, DZIP1, DZIP1L, E2F4, E2F5, E4F1, EAF2, EBAG9, EBNA1BP2, EBP,
ECE1, ECH1, ECHDC3, ECM2, ECSIT, EDA, EDA2R, EDARADD, EDC3, EDEM2, EDRF1, EEA1, EEF1A2, EEF1AKMT3, EEIG2, EEPD1, EFCAB11, EFCAB12, EFCAB13, EFCAB14, EFEMP1, EFHD1, EFNB2, EFS, EGLN1,
EGR2, EGR3, EGR4, EHBP1, EHD2, EHMT2, EID1, EID2, EIF1AD, EIF2AK1, EIF2B2, EIF2B3, EIF2B5, EIF2S2, EIF2S3, EIF3A, EIF3D, EIF3G, EIF3H, EIF3M, EIF4A2, EIF4A3, EIF4B, EIF4E, EIF4E3,
EIF4EBP2, EIF4EBP3, EIF4G1, EIF4G3, EIF4H, EIF6, ELAPOR2, ELAVL1, ELAVL4, ELF1, ELF2, ELF4, ELL2, ELMOD3, ELOA2, ELOA3P, ELOC, ELOF1, ELOVL5, ELOVL6, ELP5, EMC10, EMC3, EMC6, EMILIN3,
EML2, EML3, EML4, EMSY, EMX2, EMX2OS, EN2, ENAH, ENAM, ENC1, ENDOU, ENOX1, ENPP1, ENPP2, ENTPD4, ENTPD5, ENTPD6, ENTPD8, ENTREP1, EOGT, EOLA2, EP300, EPB41, EPB41L2, EPGN,
EPHA2, EPHA5, EPHA6, EPHB1, EPHB2, EPHX3, EPM2A, EPO, EPS15, EPS8, EPS8L2, EPSTI1, EPYC, EQTN, ERAL1, ERBB3, ERC1, ERCC5, ERF, ERG, ERG28, ERICH3, ERLIN1, ERMN, ERP27,
ESCO1, ESD, ESM1, ESPL1, ESR1, ESRG, ESRRG, ESS2, ESYT1, ETAA1, ETFBKMT, ETHE1, ETS2, ETV1, ETV2, ETV4, ETV5, EVA1A, EVA1B, EVI2B, EVI5L, EVPL, EVPLL, EXD3, EXO1,
EXOC1, EXOC3, EXOC4, EXOC5, EXOC6, EXOSC9, EXT2, EYA1, EYS, F2, F9, FAAH2, FAAP24, FABP5, FABP6, FADS6, FAF1, FAF2, FAHD2A, FAHD2B, FAIM, FAM106A, FAM107B, FAM110B, FAM110C,
FAM117A, FAM124A, FAM131A, FAM135A, FAM13A, FAM13B, FAM13C, FAM149B1, FAM161A, FAM162B, FAM163B, FAM167A, FAM167B, FAM171A1, FAM171B, FAM174A, FAM177A1, FAM177B, FAM182A, FAM182B, FAM186A, FAM187B, FAM197Y2, FAM204A, FAM209A,
FAM217A, FAM218A, FAM220A, FAM226A, FAM226B, FAM24A, FAM41AY1, FAM41AY2, FAM43B, FAM47A, FAM47C, FAM50A, FAM76B, FAM81A, FAM89B, FAM90A13, FAM90A14, FAM90A20, FAM90A25P, FAM90A5, FAM95B1, FAM99A, FAM99B, FANCF, FANCG,
FANCM, FAP, FAS, FASTKD4, FAT3, FAT4, FBLL1, FBXL13, FBXL15, FBXL17, FBXL20, FBXL8, FBXO16, FBXO2, FBXO24, FBXO27, FBXO28, FBXO3, FBXO32, FBXO34, FBXO39, FBXO4, FBXO46, FBXO8, FBXO9,
FBXW10B, FBXW11, FBXW5, FBXW7, FCAR, FCF1, FCGR1A, FCGR1BP, FCGR3A, FCGR3B, FCGRT, FCHO1, FCHSD1, FCN3, FCRL3, FCSK, FDPSP2, FECH, FEM1C, FER, FERMT3, FFAR2, FFAR3, FGA, FGB,
FGD2, FGD3, FGF1, FGF13, FGF18, FGF19, FGF21, FGF5, FGF7, FGF7P6, FGF9, FGFBP3, FGFR1, FGFR2, FGFR4, FGL1, FGL2, FGR, FH, FHDC1, FHIP2A, FHL5, FIBIN, FIG4, FIGLA,
FILIP1L, FIMP1, FKBP11, FKBP15, FKBP1A, FKBP1A-SDCBP2, FKBP2, FKBP3, FKBP5, FKSG29, FKTN, FLG2, FLI1, FLII, FLJ25758, FLOT1, FLOT2, FLRT3, FLT1, FLT3, FLT3LG, FLVCR1-DT, FLYWCH1, FLYWCH2, FMN1,
FMO2, FMO3, FMR1-AS1, FN1, FNDC3A, FNDC5, FNIP1, FNTA, FOLR1, FOXC1, FOXM1, FOXN4, FOXP1, FOXP2, FOXQ1, FOXRED1, FPGS, FPR3, FRAS1, FRAT1, FRAT2, FREM1, FREM2, FREM3, FREY1,
FRG2C, FRK, FRMD6, FRMD7, FRRS1L, FSCB, FSCN1, FSD1, FSD2, FSHB, FSIP1, FST, FSTL4, FTHL17, FTMT, FUNDC2, FUT1, FUT2, FUT3, FUT8, FUT9, FXN, FXR1, FXYD1, FXYD6,
FYB2, FYN, FYRD1, FZD3, FZR1, G2E3, G3BP1, G3BP2, G6PC2, G6PD, GAB2, GAB3, GABARAPL1, GABARAPL3, GABBR1, GABBR2, GABRA1, GABRA3, GABRA5, GABRB1, GABRB3, GABRR2, GAD1, GAD2, GADD45A,
GAL, GAL3ST1, GALC, GALE, GALNT11, GALNT2, GALNT6, GALNTL6, GALP, GAP43, GAPDHS, GAPVD1, GARIN5B, GARNL3, GAS2, GAS5, GAS7, GASK1B, GAST, GATA2, GBA1LP, GBP2, GBP4, GBP7, GC,
GCC1, GCG, GCK, GCLM, GCNT2, GCNT7, GCSAM, GDA, GDAP1, GDF15, GDNF, GDPD3, GDPD5, GEM, GFI1, GFM1, GFOD1, GFOD2, GFRA4, GFRAL, GGA1, GGA2, GGA3, GGT1, GGT8P,
GGTA1P, GH2, GHRH, GIMAP2, GIN1, GINM1, GINS3, GIPR, GJA1, GJA4, GJA8, GJA9, GJA9-MYCBP, GJB4, GJB5, GJB6, GJB7, GJC1, GK, GK5, GLA, GLB1, GLDN, GLG1, GLI3,
GLIPR1L2, GLIS3, GLRX2, GLRX3, GLT6D1, GLTP, GLUD1, GLUD2, GLUL, GLYATL3, GLYR1, GMEB1, GMPR, GMPR2, GMPS, GNA11, GNAI2, GNAL, GNAO1, GNAS, GNB3, GNB4, GNG11, GNG13, GNG7,
GNGT1, GNGT2, GNL1, GNL2, GNPTAB, GNRH1, GNS, GOLGA1, GOLGA2, GOLGA3, GOLGA6A, GOLGA6B, GOLGA6C, GOLGA6D, GOLGA6L1, GOLGA6L6, GOLGA7, GOLGA7B, GOLGA8A, GOLGA8B, GOLGA8IP, GOLM2, GOLPH3, GOLPH3L, GON4L,
GOT1, GOT1L1, GOT2, GPATCH11, GPATCH2, GPATCH8, GPBP1, GPC1, GPC5, GPCPD1, GPHB5, GPHRA, GPHRB, GPI, GPLD1, GPM6A, GPM6B, GPN1, GPN2, GPNMB, GPR101, GPR12, GPR132, GPR146, GPR149,
GPR155, GPR171, GPR22, GPR3, GPR33, GPR52, GPR6, GPR61, GPR65, GPR82, GPR87, GPRASP3, GPRC6A, GPSM3, GPT, GPX1, GPX4, GPX5, GRAMD1B, GRAMD1C, GRAMD2B, GRAP, GRAPL, GRB10, GRB14,
GRHL3, GRID2IP, GRIK1-AS1, GRIK2, GRIN1, GRIN3B, GRIP1, GRK1, GRK4, GRM1, GRM4, GRM5, GRM8, GRXCR1, GSAP, GSC2, GSDMC, GSG1, GSTA3, GSTO1, GSTO2, GSTZ1, GSX2, GTF2A1, GTF2F1,
GTF2H2C_2, GTF2H5, GTF2IRD2P1, GTF3A, GTF3C1, GTPBP1, GTPBP10, GTPBP2, GTPBP6, GTSF1, GUCY1A1, GUCY1B1, GUCY2GP, GUK1, GUSB, GUSBP15, GUSBP3, GVINP1, GYPA, GYPB, GYPE, GYS2, GZMB, GZMH, GZMK,
H2AJ, H2AX, H2AZ1, H2BC11, H2BC12, H2BC13, H2BC18, H2BC5, H2BC8, H2BC9, H2BW1, H3-3B, H3C14, H3C15, H3C6, H4C1, H6PD, HABP4, HACL2, HADH, HAGHL, HAMP, HAR1B, HAS2-AS1, HAS3,
HAUS2, HAUS4, HAUS5, HAUS6, HBD, HBE1, HBG2, HCAR1, HCFC1, HCFC2, HCG18, HCG26, HCG4, HCN2, HCP5, HCRTR2, HDAC4, HDAC5, HDAC9, HDHD2, HDHD3, HDHD5, HDX, HEATR1, HEATR3,
HEATR5A, HEATR5B, HECA, HECTD3, HEMGN, HEPACAM2, HERC1, HERPUD2, HES4, HEXA, HEXB, HEXIM1, HEXIM2, HFM1, HGH1, HGS, HGSNAT, HHIP, HHIPL2, HHLA2, HIBCH, HIC1, HIF3A, HINT3, HIPK1,
HIVEP1, HJV, HK2, HLA-DMB, HLA-DPA1, HLA-DPB1, HLA-DQB1, HLA-DRA, HLA-DRB1, HLA-DRB3, HLA-DRB6, HLA-E, HLA-J, HLCS, HM13, HMCES, HMGA1, HMGB3, HMGCL, HMGCS1, HMGN1, HMGN2, HMX2, HMX3, HNF4G,
HNRNPA2B1, HNRNPF, HNRNPUL1, HOMER3, HOOK1, HOOK3, HORMAD1, HORMAD2, HOXA3, HOXB5, HOXB7, HOXC10, HP1BP3, HPCAL4, HPGDS, HPS4, HPSE, HRH1, HRH2, HS1BP3, HS3ST3A1, HSCB, HSD11B1, HSD17B2, HSD17B3,
HSD17B4, HSD17B6, HSDL1, HSF2, HSF5, HSFY1, HSFY2, HSP90AA6P, HSP90AB3P, HSP90B3P, HSPA1A, HSPA1B, HSPA1L, HSPA4, HSPBAP1, HSPH1, HTATSF1, HTN1, HTR2B, HTR3A, HTR3B, HTR4, HTT, HYAL3, HYDIN,
HYLS1, IBSP, IBTK, ICA1, ICAM1, ICOS, ID1, IDE, IDH3A, IDH3B, IDH3G, IDI1, IDI2-AS1, IDO2, IER3, IER5L, IFI16, IFI44L, IFIT3, IFITM5, IFNA1, IFNA10, IFNA13, IFNA14, IFNA16,
IFNA17, IFNA2, IFNA21, IFNA4, IFNA5, IFNA7, IFNA8, IFNAR1, IFNB1, IFNE, IFNGR2, IFNK, IFNW1, IFRD1, IFRD2, IFT20, IFT22, IFT25, IFT27, IFT38, IFT74, IGBP1, IGF1, IGF2, IGFALS,
IGFBP1, IGFBP5, IGFL1, IGIP, IGLL5, IGSF1, IGSF8, IHH, IKBKB, IKBKE, IKBKG, IKZF3, IL11RA, IL12RB2, IL17D, IL17F, IL18, IL18BP, IL19, IL2, IL20, IL22, IL22RA2, IL23R, IL2RA,
IL2RB, IL2RG, IL31RA, IL32, IL34, IL36R, IL36RN, IL3RA, IL5RA, IL7, IL9, IL9R, ILDR1, ILK, ILKAP, ILRUN, IMMP1L, IMPA1, IMPG2, INAFM1, ING4, INMT, INMT-MINDY4, INO80D, INO80E,
INPP4B, INPP5A, INTS10, INTS12, INTS4P1, INTS4P2, INTS7, INVS, IP6K3, IPCEF1, IPO5, IPO7, IQCF6, IQCJ, IQCJ-SCHIP1, IQGAP2, IRAK1BP1, IREB2, IRF2BPL, IRF7, IRGM, IRX2-DT, ISG15, ISG20, ISG20L2,
ISL1, ISL2, ISYNA1, ITGA6, ITGAL, ITGB1, ITGB6, ITGBL1, ITLN1, ITPKC, ITPRID1, ITPRIPL1, ITSN1, IWS1, IZUMO1, IZUMO2, JADE1, JAK1, JAKMIP3, JAM3, JCHAIN, JHY, JKAMP, JMJD1C, JOSD1,
JOSD2, JPH1, JPH2, JPX, JSRP1, JUND, KAAG1, KANK1, KAT6A, KATNA1, KATNBL1, KATNIP, KAZN, KBTBD12, KBTBD13, KBTBD3, KBTBD8, KC6, KCMF1, KCNAB1, KCND2, KCNE1, KCNG2, KCNH3, KCNH5,
KCNIP2, KCNJ1, KCNJ11, KCNJ14, KCNJ16, KCNJ18, KCNK16, KCNK18, KCNK2, KCNMB2, KCNMB4, KCNQ1, KCNQ3, KCNT2, KCNV2, KCTD12, KCTD17, KCTD20, KCTD3, KCTD8, KDELR2, KDF1, KDM3A, KDM4B, KDM4E,
KDM5D, KDSR, KERA, KGD4, KHDC3L, KHDRBS1, KIAA0319L, KIAA0408, KIAA0825, KIAA1143, KIAA1191, KIAA1217, KIAA1328, KIAA1671, KICS2, KIF12, KIF15, KIF17, KIF18A, KIF19, KIF1A, KIF1B, KIF1C, KIF20A, KIF25,
KIF4B, KIF5C, KIF6, KIF7, KIFAP3, KIR2DL5B, KIR2DS1, KIR3DL3, KIRREL2, KISS1, KITLG, KLB, KLC4, KLF11, KLF13, KLF14, KLF3, KLF6, KLHDC1, KLHDC10, KLHDC2, KLHDC4, KLHDC8B, KLHL1, KLHL18,
KLHL21, KLHL3, KLHL4, KLHL41, KLHL5, KLHL6, KLHL8, KLHL9, KLK10, KLK11, KLK4, KLK6, KLK8, KLKB1, KLRB1, KLRC2, KLRC3, KLRC4, KLRC4-KLRK1, KLRF1, KLRF2, KLRK1, KMT5C, KPLCE, KPNA2,
KPNA4, KRI1, KRT10-AS1, KRT12, KRT13, KRT17, KRT18, KRT25, KRT26, KRT27, KRT33A, KRT39, KRT6B, KRT71, KRTAP1-1, KRTAP1-5, KRTAP10-11, KRTAP10-5, KRTAP12-4, KRTAP13-1, KRTAP16-1, KRTAP19-6, KRTAP2-4, KRTAP21-1, KRTAP21-2,
KRTAP21-3, KRTAP22-2, KRTAP24-1, KRTAP26-1, KRTAP3-1, KRTAP3-3, KRTAP4-11, KRTAP4-3, KRTAP4-5, KRTAP4-8, KRTAP5-11, KRTAP5-6, KRTAP6-3, KRTCAP3, KTI12, KXD1, KYAT1, KYNU, L1CAM, L3MBTL1, LACC1, LACTB, LACTB2, LAGE3, LALBA,
LAMA2, LAMA4, LAMB4, LAMP1, LAMP5, LAMTOR5, LANCL1, LANCL3, LAP3, LAPTM4A, LAPTM4B, LARP4B, LARP7, LARS1, LBX2, LCA5, LCE1B, LCE1D, LCE3A, LCE3C, LCE3D, LCE3E, LCE5A, LCK, LCMT1,
LCMT2, LCN10, LCN2, LCN9, LCOR, LDAH, LDB2, LDB3, LDHB, LDHC, LDLRAD1, LDLRAD3, LDLRAD4, LEF1, LEKR1, LELP1, LEMD1, LEMD2, LENEP, LENG8, LENG9, LEP, LETM2, LGALS12, LGALS16,
LGALS17A, LGALS8, LGI4, LGR5, LGSN, LHFPL1, LHFPL5, LHPP, LHX4, LIAS, LIF, LIG1, LILRA1, LILRA3, LILRA4, LILRA5, LILRA6, LILRB2, LIMD1, LIMS2, LIMS3, LIMS3-LOC440895, LIN28B, LINC00113, LINC00114,
LINC00115, LINC00161, LINC00207, LINC00265, LINC00303, LINC00312, LINC00320, LINC00323, LINC00336, LINC00339, LINC00469, LINC00474, LINC00479, LINC00589, LINC00597, LINC00652, LINC00685, LINC01553, LINC01554, LINC01555, LINC01587, LINC02167, LINC02903, LINC02914, LIPE,
LIPF, LIPG, LIPI, LIPJ, LIPM, LIPT1, LIPT2, LITAF, LMBRD2, LMCD1, LMF1, LMNA, LMNB1, LMO3, LMO4, LMOD2, LNX1, LOC100128239, LOC100128288, LOC100128361, LOC100128593, LOC100129361, LOC100129931, LOC100129935, LOC100130093,
LOC100133920, LOC100134368, LOC100190940, LOC100268168, LOC100272217, LOC100286922, LOC100288123, LOC100289650, LOC100294362, LOC100505478, LOC100505918, LOC100506023, LOC100506730, LOC100507217, LOC100533997, LOC113230, LOC143188, LOC148696, LOC150935, LOC152225, LOC154761, LOC283038, LOC283332, LOC283440, LOC284661,
LOC285626, LOC286083, LOC286114, LOC286238, LOC286359, LOC339803, LOC340017, LOC344967, LOC389332, LOC392232, LOC400654, LOC400794, LOC401134, LOC401242, LOC401463, LOC441204, LOC442132, LOC574538, LOC606724, LOC613037, LOC641367, LOC642236, LOC643201, LOC643733, LOC644172,
LOC644669, LOC647859, LOC653712, LOC728392, LOC729609, LOC81691, LOC90246, LONP2, LONRF1, LONRF2, LOX, LOXHD1, LOXL3, LPAR4, LPAR6, LPCAT3, LPCAT4, LPIN3, LRATD2, LRBA, LRFN1, LRFN3, LRIF1, LRIT1, LRP4,
LRP5L, LRP6, LRRC14B, LRRC17, LRRC26, LRRC31, LRRC32, LRRC37A, LRRC37BP1, LRRC4, LRRC47, LRRC49, LRRC52, LRRC57, LRRC58, LRRC66, LRRC69, LRRC7, LRRC70, LRRC73, LRRC74A, LRRC75A, LRRC8A, LRRC8B, LRRIQ1,
LRRN3, LRRN4, LRRN4CL, LRRTM1, LRRTM2, LRRTM3, LRRTM4, LRTM1, LRTM2, LRTM3, LRTOMT, LSM11, LSM14B, LSM2, LSM6, LSP1, LTAP1, LTB, LTBP1, LTN1, LTO1, LUC7L2, LUC7L3, LUM, LURAP1L,
LUZP1, LXN, LY6D, LY6G6F, LY6K, LY6S-AS1, LY86, LYL1, LYNX1, LYPD1, LYPD4, LYPD5, LYPLA2, LYPLAL1, LYSET, LYZL1, LYZL2, LYZL4, LYZL6, LZTR1, MAB21L4, MACC1, MACF1, MACROH2A2, MAD1L1,
MAD2L1BP, MAEA, MAF, MAFF, MAGEA1, MAGEA10, MAGEA12, MAGEA2, MAGEA3, MAGEA5P, MAGEA6, MAGEA9, MAGEA9B, MAGEB10, MAGEB16, MAGEC3, MAGED1, MAGED2, MAGEH1, MAK, MAK16, MAMDC2, MAML1, MAML2, MAML3,
MAMLD1, MAN2B1, MANEA, MAOA, MAP10, MAP1LC3A, MAP1LC3B2, MAP2, MAP3K4, MAP3K7, MAP3K8, MAP4, MAP4K5, MAP7, MAP7D1, MAPK10, MAPK13, MAPK8IP1, MAPK8IP3, MAPK9, MAPKAPK5, MAPKBP1, MAPRE2, MARCHF1, MARCHF10,
MARCHF2, MARCHF9, MARCO, MARF1, MARS1, MARVELD1, MARVELD3, MASP1, MASP2, MAST2, MAST4, MATCAP1, MATN1, MAVS, MAZ, MBD3L2, MBD3L3, MBD3L4, MBD3L5, MBD4, MBL1P, MBNL3, MBOAT1, MBOAT2, MBOAT4,
MBTPS1, MC4R, MC5R, MCAM, MCF2, MCHR2, MCM5, MCM9, MCTP1, MCTP2, MCTS1, MCUR1, MDFI, MDGA1, MDGA2, MDM4, MEA1, MEAF6, MED24, MED27, MED29, MED30, MEF2A, MEF2C, MEGF9,
MEIOC, MELTF, MEMO1, MEOX1, MEP1A, MEP1B, MEPCE, MERTK, MESP2, MET, METRN, METRNL, METTL14, METTL22, METTL2A, METTL2B, METTL8, METTL9, MEX3C, MFAP3L, MFN1, MFN2, MFRP, MGA, MGAT1,
MGAT4A, MGAT4C, MGME1, MIA, MIA3, MICALL1, MID1, MIDEAS, MIEF1, MIEF2, MIEN1, MIER1, MIF, MIGA1, MIIP, MILR1, MIMS2, MIMT1, MINDY3, MIOX, MIPEP, MIR103A1, MIR103A2, MIR103B1, MIR103B2,
MIR105-2, MIR1180, MIR1182, MIR1197, MIR1203, MIR1244-1, MIR1244-2, MIR1244-3, MIR1246, MIR1250, MIR1277, MIR1279, MIR1291, MIR1295A, MIR1304, MIR130A, MIR132, MIR133A1, MIR1471, MIR148B, MIR153-1, MIR154, MIR181A2, MIR187, MIR18A
